# MICROTUBULE CYTOSKELETON

Organism: Homo sapiens
Source: Enrichr library COMPARTMENTS Curated 2025
Set type: proteins located in a subcellular compartment
Resource: https://compartments.jensenlab.org/Search

Genes (1000):
CDC45, CDK2, ITSN2, CIMIP2B, TMEM67, CABCOCO1, GNAI1, CFAP20, HOXC8, RABL6, CEP76, ODAM, TBCD, PLK3, KIF3A, RNASE7, NEDD9, CCDC117, IVL, TRIM63, SLAIN2, TBCC, TBC1D7, KIFAP3, CIBAR1,
GLE1, BICD2, FBXW11, RMDN1, RASSF1, HMMR, NCAPG, PLK4, EFHB, AK6, THAP6, TMEM214, RAB6C, CDK6, KIF2A, CDC7, PPP1R12A, KIF16B, NEK6, DNAI2, CTAG2, SCLT1, TTC12, CIB1, CCDC85B,
NISCH, NLRC5, TTLL6, PKP4, CLMP, CCDC14, MPLKIP, CIRSR, RNF103-CHMP3, ANKS1B, CCDC13, KLF4, DCTN2, TAF1A, CEP20, CFAP221, SLC25A5, KIF20B, SNX10, DCAF1, HAUS6, CEP131, MAPKAPK2, EXOC4, ANAPC7,
KAT14, NCOR1, RUSC1, CCNB2, BRCA1, DIAPH1, MFAP1, NUDCD2, TTC8, HNF4G, MARK4, RIBC2, C2CD3, SSX2IP, WDR5, CCDC57, DNAI7, SLC34A1, CCDC42, MAP9, ZFYVE26, PPP1R35, DAPK3, BBS9, RAB11A,
POLR3H, ARHGAP35, CFAP157, LRRC45, PRKCQ, ZNF12, CCNP, TRAPPC14, CBX3, STARD9, ACTR1B, CFAP206, MIB1, CHEK1, HAUS5, MAP4, CENPV, ACADS, SLC6A4, HSPA1A, ZNF397, PLK1, NUDT21, CROCC2, DENND1C,
NFS1, EEF1AKMT3, SORBS1, KIF5C, DAAM1, SPRY2, RRP7A, PRKACB, NLRC3, PROSER3, SLF1, AGBL5, CEP43, MISP, DNAH14, TTLL1, CLIP3, TOPORS, IL1RN, TBATA, RTTN, NAA11, NDC80, MAP3K11, CLIC4,
TTLL3, CHAMP1, HID1, TBCA, HECW2, PPP2R3C, HSPA1B, SLC25A2, BBS2, CEP104, TMEM63A, CCDC61, CCDC77, MMS19, TNKS2, ASPM, CCSAP, PPP1R42, KIF3C, RANBP1, FLCN, TBC1D30, CEP85L, CDC27, FRMD8,
CHORDC1, EML4, CPAP, ENTR1, RMDN2, CKAP5, CDK5RAP3, PYCR3, GABRG3, AKT1, SKA3, ZBTB1, SKA1, RAB8A, SERP1, MEFV, PRKAR2A, TAOK1, CEP44, ZBTB49, KCTD1, MTUS2, RAP1GAP2, SAXO1, TNKS,
MZT2A, PSMA1, ESRRA, PLAG1, MAEA, FAM161A, CAPN7, KIF4A, OFD1, IFT88, ARL8B, BRSK1, STX1B, CEP120, MAPK15, ALS2, HSF1, INTU, GPAA1, CTSC, CKAP2, BRCA2, DNAH8, CEP126, HYLS1,
ANKRD53, CBY1, CFAP52, DSN1, PACRG, POLG2, ILK, CEP164, SSNA1, PSMB5, TTC19, DAW1, PHLPP2, NPPC, CEP57, FANCE, AKNA, CIMIP2A, SPAG5, NLRP3, MIS12, LUZP1, CCT6A, SPICE1, CDC42EP4,
EMD, DYNC2I2, NGRN, C2CD5, ODF2L, KIF9, JADE1, LRRC25, OVGP1, ARMC9, NEK1, FSD1, CCDC92, CENPU, KIF5A, KLC1, SELENOS, CFAP144, DBH, USP20, SAXO4, TEX9, PPP2R5A, NEXMIF, LATS2,
RMDN3, MX2, GRAMD2B, DNM2, CFAP53, KNTC1, HAUS1, PACSIN2, BIRC6, SAA2, KIF7, EXOC7, SPAG6, CCDC15, SGF29, CDC6, TUBA4A, GNAI2, BCAS3, MAP7, ARHGEF7, RELL1, EFHC2, CD180, TPPP,
EFHC1, TEDC1, MAD2L2, DZANK1, UPF3B, RABEP2, SPAG9, RABGAP1, TEKT4, MAP2K2, YTHDF2, PCNA, PTPN20, SEPTIN9, CHMP5, ILRUN, MPG, RAB11FIP3, RASSF7, TBL1XR1, STK24, TP53, CCDC181, LIMK2, FAM184A,
FBXO5, CEP85, FAM161B, ARHGEF2, FHDC1, NR0B1, DPF2, CROCC, CCDC146, CEP78, CCHCR1, CFAP77, SDCCAG8, ZWILCH, DYNC2I1, BBOF1, TBCE, PPP4C, CCDC178, SHTN1, CEP19, CYP2A6, NIT2, RPP25, SPOUT1,
SVIL, TTBK2, TBCCD1, DYRK3, MYF6, MTA1, ARHGAP18, SEPTIN11, FNIP2, MYOF, SNX4, TMEM9, BOD1, TEX35, HERC2, ANKRD7, DYNLT2B, ERCC2, CILK1, HASPIN, BCL2L1, SLC25A23, RNF19A, TUBA3C, CHODL,
PLA2G3, XRCC2, ZNF804A, AKAP11, EPB41, PARP4, FBXL7, DCLRE1B, CIAO2B, SLC16A1, CRTAC1, CCDC38, REEP4, KRT18, GSK3B, CEP152, CEP250, DYNLT5, GPSM2, CEP41, RTRAF, CHMP2A, SPATA7, IFT70B, HAUS7,
HOOK2, PIK3R5, CEP192, IFT46, SMAD7, STK33, CBX1, HORMAD2, HSPA2, RADIL, CCDC116, ZNF322, DNAH5, MTCL2, CAPN6, CDC42BPG, DNM3, FLOT1, LHCGR, CLTCL1, SPEF1, TRAT1, JTB, B9D1, FAM110A,
CD86, PSRC1, JPT1, DISC1, SMC3, MID1IP1, KIF18A, DNAL1, CRACR2A, LYST, DCXR, LCA5, ROCK2, SNCG, MNS1, KNSTRN, STOX1, TTC39A, KIF2C, CPLANE2, CEP170, CFAP410, MKS1, DCDC2C, KIF24,
PTK2, GPX2, MPHOSPH9, APEX1, VIM, CALM1, CCDC18, AFG2B, CEP135, CCDC28B, CETN2, PKN2, AGTPBP1, LRRCC1, CTDP1, CEP295, CCDC170, TTLL8, MVB12A, KANK4, NINL, HEPACAM2, POC1A, KIFC1, CCNE1,
CSAG1, PLA2G6, CIMIP2C, HDAC3, KEAP1, VPS37A, CDK10, CENPE, HIPK1, CSNK1A1, TTK, TEKT5, MTUS1, TUBB2A, NEK2, DTNBP1, PRKAR2B, CEP83, KNCN, MAPK1, CTNNBL1, MZT2B, DYNC1LI1, NCKAP5, SBDS,
ZZZ3, CEP112, NUP62, DTX4, SCTR, CETN3, CDC42EP2, SERINC5, STAG2, SLC1A4, CFAP100, RCC2, MCM3, HARBI1, CEP57L1, CFAP126, PMF1-BGLAP, RBBP6, DPP9, TUBB4A, CCDC88B, CAMSAP1, AHI1, RPGR, HOOK1,
MECP2, DZIP1L, BCCIP, PHF1, SASS6, WDR13, EML3, USP33, CCNE2, BCAS2, DST, DLG5, CENPF, DRC10, CEP162, ANXA11, DLG1, SPATC1, REEP2, RRAGD, DDX3X, RITA1, SFR1, NPM1, CEP63,
CFAP70, CYTH4, PINX1, SAXO6, DNAH9, PYCARD, H2AX, CIMAP1D, EYA3, TPT1, TRIM55, KIF13B, KAT5, YEATS2, CAMSAP3, ATXN7, SAXO2, RPS3, SHCBP1L, CEP350, KAT2A, PDE4DIP, PTPN23, TPX2, E2F1,
CAMSAP2, GNAI3, ALPK1, CSNK1D, CRMP1, PRKD2, GIT1, MBIP, HDAC6, HMBOX1, KANSL1, ZBED1, SMC1A, CLASP1, DDX11, CEP89, KLC3, MASTL, PRC1, SYBU, CCDC66, WDR35, DNM1L, CENATAC, BCL2L10,
USO1, ANKRD26, AK5, TENT5C, BLOC1S2, SPAG8, SPACA9, SPDL1, MAD1L1, SPATC1L, AAMP, PATJ, ARL6, PROC, UXT, CFAP161, EHD2, INPPL1, RUVBL2, HAUS2, PRKCI, CCDC8, UBR4, FGF13, DCDC1,
DCTN3, KHDC3L, PODXL, BBS5, PPP2R1A, DRC9, EPS8L2, IFT140, MAP6, FANK1, RAB3IP, CCNJL, TESK1, DNAH1, PPP4R3B, SPTAN1, IFT122, ZNF415, IQGAP1, CCT5, AGBL4, CCT4, CCAR2, DNAI3, AAAS,
UBL4A, PIN4, PAX2, ENKD1, PBOV1, CDKL2, TEDC2, TUBA1A, ARL8A, MAD2L1, SIRT2, SGO1, NUBP2, STAP1, AGBL1, HYPK, GAS2L3, POC5, CLIP2, DYNC2H1, IFT43, DRD4, PLEKHG6, DCDC2B, GTSE1,
PCGF5, PARD6A, PDZD2, LRPPRC, CYLD, ZFYVE19, NME3, TAF1D, B9D2, SPEF2, AJUBA, POC1B, CEP72, CCP110, NEK7, MAPT, SMAD4, SPAST, IL4R, FLII, SKA2, CTNNB1, ERC1, NME7, CCSER2,
TUBE1, BBS1, CHD3, AXIN2, DRC2, ECPAS, KIF21B, IQGAP2, RAD18, PPP4R2, CXCR2, UBN1, RIC8B, RGCC, PXK, KIF5B, STIL, CHD4, SEC14L2, FES, CDC20, BRSK2, CCDC102B, KAT2B, PPP2CA,
WRN, LCK, PCNT, LEO1, TBC1D31, TTLL4, LRIF1, HOXB4, TCEA2, TGIF2, PCIF1, YPEL5, ODAD3, DTL, LZTS2, CDC42, SEPTIN7, PSEN2, CEP290, IFT81, TCP11L1, ZMYND10, CADPS2, ACTR8, PSEN1,
ATAT1, KLHL22, BUB1B, ODF1, ATXN10, DRC4, LSM14A, CUL3, GTF2F2, KIAA0586, CDK16, DCTN1, RBM39, VPS4A, ITGB6, HNRNPU, SRPRB, NCKAP5L, ENKUR, CFAP263, NFE2L2, DCTN4, TEK, GPR174, WDR90,
CUL7, ODF2, IFT20, ERCC6L2, MAPKBP1, CALM2, SARM1, RAB28, ZW10, CCDC22, TRIM69, SPPL2B, TPR, CCT2, NDRG1, NUDCD3, WRAP73, SCAF1, ALDOB, UNC119, PMEPA1, KATNB1, PLEKHA7, BIRC7, CCT3,
GOLGA2, IST1, CHMP4B, CD2AP, TUBB6, KIAA1217, MID2, ALPK3, RAB34, MAP10, PRKCA, KIZ, MX1, CDK1, CFAP45, DYNC2LI1, KIF11, WNK1, NUAK1, ATF5, TSKS, PTPN7, DNAH6, MAMLD1, BBS4,
HNMT, MAD2L1BP, OLA1, AURKC, CNTLN, KIF2B, IQCB1, CCDC68, USP50, LRRC7, DNAI4, ABCA2, CCDC120, WDR11, DIS3L, MAP1S, MARK1, KASH5, CCDC78, DDHD2, OR2A4, ALMS1, ZNF365, TFDP2, SNPH,
UMOD, CASP1, MTCL1, MARCHF7, TADA2A, DCUN1D5, SEPTIN12, ACTR1A, NAA40, HSPA6, DZIP1, CFAP58, MLF1, CFAP210, PCLAF, CAPRIN2, IFT70A, CCDC112, TTI2, DCAF12, CDC25B, TACC3, PKHD1, TUBB2B, RPGRIP1L,
CHMP7, KIF6, AGBL3, SHMT2, BICDL1, CHMP1B, CHMP4C, EVC, ARL2BP, CETN1, AKAP9, ZBED6, ODAD1, DNAJA1, ATM, TCHP, RAB23, RILPL2, KLHL21, NUDC, ANAPC5, CIMAP3, CEP97, TSEN2, HAUS4,
CHMP2B, UVRAG, CDH26, TRAF5, DR1, TAPT1, RNF4, EVI5, RABL2B, NDEL1, CHMP6, AUNIP, CKAP2L, TBL1X, PSMB4, TADA3, IKBKG, CEP95, CCNO, SEPTIN5, GMNN, NUDT19, CSPP1, CCDC81, PIK3R4,
AFG2A, CDK2AP2, CEP55, SLC18A2, MAGI2, SPAG17, DLGAP5, CDC16, RLBP1, SNAP29, CCT8, PLK2, ARHGEF10, BEX4, CHMP1A, ECT2, OBSL1, DYNLT3, RACGAP1, CALM3, DCAF13, LATS1, DBT, GAPDH, CEP128,
EML1, KLHL4, CCDC88A, BCL10, DYNC1I1, TBCK, VPS4B, LRRC49, TUBB4B, DHX9, SACK1D, RAPGEF6, CDKL5, SKI, RAB11FIP5, CCDC69, LRGUK, WAPL, DYNLRB1, KLHL12, CCT7, REEP1, MAP1B, CNTROB, RAB3D,
NUMA1, ITGB1BP1, DYSF, TRIM54, KIF1B, GEN1, TUBB3, RGS14, CIAO1, TRIM32, USP9X, TUBA1B, WDR62, ARFGEF2, SCYL1, RAN, CRHBP, IFT56, TCP1, CLTC, TUBA8, RAPSN, MACF1, TTL, MATCAP1
